Phenotype: fin musculature
Species: Danio rerio
Database: ZFIN single-gene phenotypes, by affected structure or process
Description: Musculature part of fin.
Identifier: ZFA:0000207
Parent terms: is a musculature system
Child terms with annotated genes: pelvic fin musculature (2); pectoral fin musculature (8); caudal fin musculature (1)
Aspect: zebrafish anatomy

Genes whose perturbation gives this phenotype (2):
- meox1 (mesenchyme homeobox 1): (muscle hypoplastic) meox1<tm26/tm26>; zf13Tg ZDB-PUB-140815-6; (muscle hypoplastic) meox1<tm26/tm26> ZDB-PUB-140815-6
- popdc2 (popeye domain cAMP effector 2): (disorganized) WT + MO1-popdc2 ZDB-PUB-120202-12

Further genes annotated to more specific terms (10):
aldh1a2 ctcf cxcl12a jag2b met mib1 myhz2 pax3b tbx4 unm_t30292
